GO term: 2-dehydro-3-deoxy-phosphogluconate aldolase activity
Species: Escherichia coli K-12
Database: Gene Ontology annotations
Description: Catalysis of the reaction: 2-dehydro-3-deoxy-D-gluconate 6-phosphate = pyruvate + D-glyceraldehyde 3-phosphate.
Identifier: GO:0008675
Parent terms: is a aldehyde-lyase activity
Aspect: molecular function
Evidence codes: EXP inferred from experiment; IDA direct assay; IEA electronic annotation; IMP mutant phenotype

Genes annotated directly (1):
- eda (KHG/KDPG aldolase): enables, IDA PMID:11094340; EXP PMID:11342129; EXP PMID:17962400; EXP PMID:17981470; 2 more
